Organism: Caenorhabditis elegans
Source: Gene Ontology annotations
Aspect: biological process
Evidence codes: IBA biological aspect of ancestor; IEA electronic annotation

Genes annotated directly (1):
- mtcu-2 (Protein MTO1 homolog, mitochondrial): involved in, IBA; IEA

Further genes annotated to more specific terms (1):
mttu-1

GO term: mitochondrial tRNA wobble uridine modification
The process in which a uridine in position 34 of a mitochondrial tRNA is post-transcriptionally modified.
Identifier: GO:0070899
Parent terms: is a tRNA wobble uridine modification; is a mitochondrial tRNA modification
Child terms with annotated genes: mitochondrial tRNA wobble position uridine thiolation (1)
